# Non-oily fish intake 1339

Organism: Homo sapiens
Source: Enrichr library UK Biobank GWAS v1
Set type: genes mapped to variants associated with a trait
Resource: https://www.ukbiobank.ac.uk/tag/gwas/

Genes (10):
MVK, FGF21, HLA-DOB, MLXIPL, FTO, FUT1, IER3, MNT, SH2D4A, MICB
